Disease: renal artery disease
Species: Drosophila melanogaster
Database: Alliance of Genome Resources disease annotations
Description: Pathological processes in any of the renal blood vessels
Identifier: DOID:2388
Synonyms: renal vascular disease; renal vascular diseases; renal vascular disorder; vascular disorder of kidney
Parent terms: is a artery disease; is a peripheral vascular disease; is a kidney disease
Child terms with annotated genes: renal artery obstruction (2)
Evidence codes: IEA electronic annotation

Associated genes (1):
- CG7560 (uncharacterized protein): implicated via orthology, IEA based on MTHFR (Hsa)

Further genes annotated to more specific terms (2):
- Sod1 (Superoxide dismutase 1)
- Sod3 (Superoxide dismutase 3)
